Organism: Rattus norvegicus
Source: Gene Ontology annotations
Aspect: molecular function
Evidence codes: IEA electronic annotation; IMP mutant phenotype; ISO sequence orthology

Genes annotated directly (2):
- Phyh (phytanoyl-CoA 2-hydroxylase): enables, IEA; ISO
- Plod1 (procollagen-lysine, 2-oxoglutarate 5-dioxygenase 1): enables, IMP PMID:11714250; IEA

Genes annotated directly: enables, IEA (15):
Egln1 Egln2 Egln3 Ogfod1 Ogfod2 Ogfod3 P3h1 P3h2 P3h3 P4ha1 P4ha2 P4ha3 P4htm Plod2 Plod3

GO term: L-ascorbic acid binding
Binding to L-ascorbic acid, (2R)-2-[(1S)-1,2-dihydroxyethyl]-4-hydroxy-5-oxo-2,5-dihydrofuran-3-olate; L-ascorbic acid is vitamin C and has co-factor and anti-oxidant activities in many species.
Identifier: GO:0031418
Synonyms: L-ascorbate binding; vitamin C binding
Parent terms: is a vitamin binding; is a carboxylic acid binding; is a monosaccharide binding; is a heterocyclic compound binding
